# NPM1 (nucleophosmin 1)

Organism: Homo sapiens
Source: RegNetwork

Targets (34):
- ALK (ALK receptor tyrosine kinase)
- ARF1 (ARF GTPase 1)
- ATF5 (activating transcription factor 5)
- BRD4 (bromodomain containing 4)
- CCND1 (cyclin D1)
- CDK1 (cyclin dependent kinase 1)
- CDK2 (cyclin dependent kinase 2)
- CDKN1A (cyclin dependent kinase inhibitor 1A)
- DNMT1 (DNA methyltransferase 1)
- EIF2AK2 (eukaryotic translation initiation factor 2 alpha kinase 2)
- ELF4 (E74 like ETS transcription factor 4)
- GADD45A (growth arrest and DNA damage inducible alpha)
- GRB2 (growth factor receptor bound protein 2)
- H3-4 (H3.4 histone, cluster member)
- HAND2 (heart and neural crest derivatives expressed 2)
- IRS1 (insulin receptor substrate 1)
- MDM2 (MDM2 proto-oncogene)
- NOP2 (NOP2 nucleolar protein)
- NUCLEOLIN (nucleolin multifunctional protein)
- PARP1 (poly(ADP-ribose) polymerase 1)
- PLCG2 (phospholipase C gamma 2)
- PLK1 (polo like kinase 1)
- PTPN6 (protein tyrosine phosphatase non-receptor type 6)
- RPGR (retinitis pigmentosa GTPase regulator)
- RPL3 (ribosomal protein L3)
- SENP3 (SUMO specific peptidase 3)
- SHC1 (SHC adaptor protein 1)
- SREK1 (splicing regulatory glutamic acid and lysine rich protein 1)
- TAF1A (TATA-box binding protein associated factor, RNA polymerase I subunit A)
- TCERG1 (transcription elongation regulator 1)
- TFAP2A (transcription factor AP-2 alpha)
- TP53 (tumor protein p53)
- USP7 (ubiquitin specific peptidase 7)
- XPO1 (exportin 1)
